agent
Homo sapiens, Harmonizome dataset GeneRIF Biological Term Annotations

Set type: biological term
Association: gene-biological term associations from literature-supported statements describing functions of genes
Measurement: association by literature curation

Genes (277):
BCL2, PLAUR, DNMT1, UGT1A1, PTEN, CDKN1A, LYZL2, ADRB1, EPO, ENTPD1, BIRC7, NPPA, PAXIP1, PURA, CYP3A5, LILRB4, TIMP3, IGFBP6, MTDH, AGER, GATA3, MIR138-1, C1QTNF3, ADAMTS13, ICAM5,
CD40LG, SELENOS, NAT2, HDAC3, MIR145, TRIM72, HTR2A, IL10, LTF, BRAF, TPPP, AGPS, RHOA, SLC16A1, RARRES2, NFU1, NTF3, CLEC12A, TNFSF11, SERPINE1, ITGA6, KCNH2, TGFB1, NSD2, XIAP,
SERPINF1, TNF, SHH, FOLR1, CHGA, BCL2L11, MAPK8, GSTT1, HCAR2, RELA, MUC1, PGF, SP1, PIAS3, RPS3, PPARG, IRS1, TNFSF14, ESR1, MIRLET7A1, PDCD5, AFP, STX6, NR3C2, TNFSF10,
GSTM1, NFKB1, TNNT2, KCNQ1, LGALS7, SPNS2, KCNJ11, PIK3CG, HDAC4, CCR9, MGMT, HPRT1, BRAP, DEFB4A, MIR21, SLC5A5, KIT, PRCP, MDM2, TGFB3, TXNRD1, MIR506, CASR, PTGS2, TP73,
PAPPA, PRKN, MTOR, CASP3, BCR, STAT3, ADM2, PXN, NEWENTRY, MUC5AC, CSPG4, UCN, APBB1, TF, AK1, CD4, KNG1, EDN1, APOBEC3G, IL24, MSH2, GSTP1, PTPA, MAPK14, TXN,
POU5F1, FOXP3, AHR, KDR, IGF1, BMP7, BTC, BIN1, ATM, ID3, KISS1, SERPINA4, CD34, FOXM1, LAG3, DAPK1, UGT1A10, TP53, CD28, IFNA1, GLI3, DNMT3B, AR, IFNL2, ADRB2,
CD80, TRAT1, ZFP36, APP, SLCO1A2, FTH1, GLI1, CEBPE, ABCB1, GHRL, EGFR, PTX3, MIR181B1, ATN1, IL2RA, ERBB3, NTRK2, KCNE1, FN1, GNMT, HMGB1, DDB2, TOP2A, PRDM1, CHRM3,
VEGFA, TLR2, NME1, KL, DAB2IP, ERBB2, IGFBP5, MLH1, MIR181A1, ADAM10, C5, TYMS, ITGB2, TMSB4X, ADCYAP1, HRAS, TIAL1, CBR1, TAPBP, F2RL3, DCD, MET, ACHE, KRAS, IL4,
ITGAV, PLAT, EGF, ID1, DEFB103B, GRB7, MIR181C, OLR1, CASP9, CCL2, GCG, RASSF1, RHOH, MMP1, SOD1, BRCA1, CXCL8, CASP8, HRH3, NAP1L1, CCL17, HUS1, FOXO4, APLN, BAX,
PSEN1, TLR4, MMP9, MIR18A, GSN, PRNP, AMH, LY96, PON1, BDNF, APEX1, MCL1, RAP1B, MAPT, PARP1, ITGB3, PRF1, MIR34A, PRKAA1, PCNA, XPC, ABCC3, SIRT1, APOBEC3C, COL18A1,
CCND3, TNFRSF10B, DCC, CSF3, HIF1A, ICAM1, GADD45A, SMAD3, IDH1, TGFB2, ABCC1, MIR181D, GZMB, OBSCN, BIRC5, AKT1, POLN, PDE5A, WT1, ARL6IP5, CXCR4, ITGB4, NOTCH1, FLT3LG, HMOX1,
TNFAIP6, ABCG2
